Maridesulfovibrio salexigens DSM 2638: curated Gene Ontology annotations
Source: UniProt-GOA
Evidence codes: ISS sequence or structural similarity

glycerol kinase activity (molecular function, GO:0004370)
- glpK (Glycerol kinase): enables, ISS

glycerol metabolic process (biological process, GO:0006071)
- glpK: involved in, ISS
